Organism: Mus musculus
Source: PathWhiz, Enrichment Map gene sets
Note: members projected from human orthologs

Genes (9):
Aox1, Chrna3, Chrna4, Chrnb2, Cyp2a5, Cyp2b10, Fmo3, Ugt1a5, Ugt1a9

Pathway: Nicotine Metabolism Pathway
Identifier: PW000604
